Organism: Homo sapiens
Source: Rat Genome Database disease ontology annotations
Evidence codes: EXP inferred from experiment; IAGP association of genotype and phenotype

Genes annotated directly (6):
- IRX5 (iroquois homeobox 5): EXP from CTD PMID:22581230
- ALX1 (ALX homeobox 1): EXP from CTD
- ALX4 (ALX homeobox 4): EXP from CTD
- SIX2 (SIX homeobox 2): EXP from CTD PMID:18570229
- EFNB1 (ephrin B1): EXP from CTD PMID:15166289
- ALX3 (ALX homeobox 3): EXP from CTD PMID:19409524; IAGP from ClinVar PMID:25741868

Disease: frontonasal dysplasia
A syndrome that is a cleft in thes nose, a broad nose, wide spaced eyes and a widow's peak.
Identifier: DOID:0081044
Synonyms: FND; FNM; frontonasal dysplasias; frontonasal malformation; frontorhiny; median facial cleft syndrome
Parent terms: is a syndrome; is a Craniofacial Abnormalities
Child terms with annotated genes: frontonasal dysplasia 1 (1); frontonasal dysplasia 2 (1); frontonasal dysplasia 3 (1)
